microRNA set: negative regulation of calcium-dependent cell-cell adhesion (GO:0046588)
Species: Homo sapiens
Database: miEAA, GO Annotations indirect mature

microRNAs (38):
hsa-miR-520g-3p, hsa-miR-17-5p, hsa-miR-520d-3p, hsa-miR-512-3p, hsa-miR-6855-5p, hsa-miR-4726-5p, hsa-miR-520h, hsa-miR-4296, hsa-miR-93-5p, hsa-miR-20a-5p, hsa-miR-4322, hsa-miR-302e, hsa-miR-20b-5p, hsa-miR-6508-3p, hsa-miR-106b-5p, hsa-miR-6778-3p, hsa-miR-3170, hsa-miR-520b-3p, hsa-miR-193b-5p, hsa-miR-4640-5p, hsa-miR-372-3p, hsa-miR-106a-5p, hsa-miR-520c-3p, hsa-miR-4265, hsa-miR-302d-3p,
hsa-miR-302a-3p, hsa-miR-5589-5p, hsa-miR-4731-5p, hsa-miR-150-5p, hsa-miR-373-3p, hsa-miR-520a-3p, hsa-miR-186-3p, hsa-miR-302b-3p, hsa-miR-519d-3p, hsa-miR-526b-3p, hsa-miR-520e-3p, hsa-miR-302c-3p, hsa-miR-7155-5p
